# medullary reticular formation development

Organism: Sus scrofa
Source: Gene Ontology annotations
Aspect: biological process
Evidence codes: IEA electronic annotation

The process whose specific outcome is the progression of the medullary reticular formation over time, from its formation to the mature structure. The medullary reticular formation is a series of brain nuclei located in the medulla oblongata.

Genes annotated directly (1):
- PHOX2B (paired like homeobox 2B): involved in, IEA

Identifier: GO:0021723
Parent terms: is a animal gross anatomical part developmental process; part of medulla oblongata development
